synaptobrevin 2-SNAP-25-syntaxin-3-complexin complex
Homo sapiens, Gene Ontology annotations

A SNARE complex that contains synaptobrevin 2 (VAMP2), SNAP-25, syntaxin 3, and a complexin (or orthologs thereof).

Identifier: GO:0070554
Parent terms: is a SNARE complex
Aspect: cellular component
Evidence codes: IEA electronic annotation; TAS traceable author statement

Genes annotated directly (2):
- CPLX1 (complexin 1): part of, TAS PMID:15217342; IEA
- CPLX2 (complexin 2): part of, TAS PMID:15217342; IEA
